HOXC9
Homo sapiens, Harmonizome dataset JASPAR Predicted Human Transcription Factor Targets 2025

homeobox C9. This gene belongs to the homeobox family of genes. The homeobox genes encode a highly conserved family of transcription factors that play an important role in morphogenesis in all multicellular organisms. Mammals possess four similar homeobox gene clusters, HOXA, HOXB, HOXC and HOXD, which are located on different chromosomes and consist of 9 to 11 genes arranged in tandem. This gene is one of several homeobox HOXC genes located in a cluster on chromosome 12. [provided by RefSeq, Jul 2008] (NCBI Entrez Gene Database, 3225)

Link: https://ncbi.nlm.nih.gov/gene/3225
Set type: transcription factor
Association: target gene-transcription factor associations predicted using known transcription factor binding site motifs
Measurement: association by computational motif search

Genes (924):
H4C15 H3C7 H2BC4 ISY1-RAB43 PMEL ZBTB10 OR4F17 MED20 HAS2 RRAD LINC02762 PCP4L1 ZNF268 TMED7-TICAM2 COL28A1 MPP4 FAM135A C4BPA MICU3 SLC38A1 FDCSP ITFG1 PIGK COBLL1 TYW1B
ADAM20 TVP23B SRGAP1 TNFSF13B NEK7 EXO5 PCED1B CEP44 FBXO8 GJA9 COG8 TCTA IL36A MYH13 OR10G4 CRIPTO3 DUT SYNJ2BP NFYC GCNT1 NDUFS4 RPN2 SLC10A4 SLC35G6 GUCA1C
ADAMTS12 GMEB1 RNF138 SNX11 DEFB113 PPIAL4E RPL26L1 LHX8 LXN RGS21 EPRS1 OIP5 H2AC11 DHRS9 BYSL SPDYE8 ATF6 MARCHF7 CD200R1 FAM110B CHORDC1 AGO3 OVCH2 LRRN3 DDI2
MAN2A2 GPR32 TMEM165 DUSP28 CDH15 ABCA8 EIF3D IMPG1 TAF7L CD163L1 TRIM64 TRDN NPIPB12 NOBOX OR56B2 ZBED1 DHRSX OR4M2B ZFP30 SGCG UBA5 CCDC102B TMX3 IL18 ZNF17
KLHL15 CDRT4 DRC8 TARP MSANTD3 ZNF705A TAF5 H2AC4 RAB3D SMIM23 PTPRA GPR65 SP8 PCDHGA6 PYROXD1 PLPP6 SYNJ2BP-COX16 H3C13 NUBP2 ARHGEF10 KNL1 FOXD4L1 CLDN12 POU2AF2 SNX27
YES1 IL2RA DTHD1 ZSWIM4 SMN1 SMN2 PCNX1 ZNF397 SPRR2F SNAPIN KDM5D PRL NOX3 MEIOB CBLL2 TRIM13 EXOSC3 OR5D14 CRCP OR5K1 KLHL14 TFB1M OR12D3 RB1CC1 DYNAP
ZNF662 ADAM21 CDC37L1 ARHGEF33 OTX1 CTSO RBMX TYRP1 PCDHA13 REEP3 PCDHB4 PCDHB6 KANSL1 FBXO34 ACKR4 EFCAB13 EIF1AY NANOGNB PRR27 IPO4 LAPTM4A AOX1 NR2F1 IFT74 TASL
BRMS1L COPS2 PIGT SBSPON MRPL30 SLU7 FBXO22 ATP1A4 TCEAL6 ENDOG PCDHA10 PCDHA6 PDPK1 MUS81 CORO7-PAM16 PLXNA4 AGR3 SNRPN GLYATL3 STATH EIF5AL1 RPL3L SCGB1C2 PRR23D2 DEFA5
NUDT19 HOXD11 CREBRF GDNF IRAK1BP1 ANGPT1 TUT1 OR52A5 ZNF664 ACBD5 PRRC2B CCDC60 GALP THNSL2 ZNF705G STPG2 MIPEP RADX HNF1A ZNF3 VDAC2 OIT3 CFAP299 FZD9 DDX3Y
PCDHA2 PPIAL4A OR52D1 UBE2Z TANK MGME1 CFH PINK1 KRTAP13-4 GZMK GPC5 FOXR1 EDAR CCT5 ZNF614 SRP19 KAT5 DMTF1 MEI4 ZDHHC5 PACRGL PWWP3B FSAF1 GNPAT TAF2
RBM41 SPIRE2 KBTBD4 KATNBL1 IL1A HDAC3 RELL2 ECPAS BNIP2 GLIPR1 AP2B1 DLST SPACA3 SDHAF4 POLR3B DTD2 ABHD8 NAALAD2 NKAPL OR8I2 NDUFC2 SRY SCN9A IL2 SLC43A3
TMEM230 NOX4 CFAP276 TMEM207 LRRC8C CLCA2 ANO6 SETD9 ZNF716 TBX3 ZCCHC13 IL15 KLHL6 KICS2 NSG1 ZNF83 ALPK3 ADGRE5 SELENOS CEP162 FOS SLAMF6 SLC25A36 CLEC2A INSYN2B
DNM3 SACK1G RAB33B APOL3 ABCB5 CD163 ASCL4 KCMF1 HOXB5 UBE2U ZNF227 POFUT3 H2AC6 ADAMTS6 THEMIS E4F1 NAE1 ZNF621 DYNLRB2 CCDC80 NUP42 ZNF92 CARNS1 ZNF723 CALHM4
ATP6V1C1 RBM27 ELMO2 BUB1B-PAK6 DCDC1 DNAJC24 ANO5 YKT6 DEGS1 SMR3B NXPE1 ITGB1BP2 KRT26 RPS6KC1 PMP2 STMND1 OR6C1 UBE2E3 OXT ZFYVE16 CCR5 GATAD2B TMEM205 FGF12 TLR7
YY1 ARAF AK3 SPINK7 IFNA6 TSPYL4 SIN3B SLC2A3 OR13C8 BAG4 OR2M7 HYPK CEP126 PACRG ALDH8A1 KCTD18 KRTAP9-1 SENP6 SLCO1C1 OR2T12 SLITRK2 CRISP1 GHRHR GIN1 PPIP5K2
DPH3 SOS1 OR8K1 EIF2B1 GTF2H3 SRCAP DEFB110 CFAP47 CLK4 NFKBIZ ZNF528 RXFP1 GGA2 GNAT3 BIRC6 OR2B6 SLC16A4 ZC3H11B ZNF765 NRL PFN2 KIF27 AURKB ATOH1 ZNF541
OR4B1 CLTC OR8A1 MGST2 NPIPB11 PPP4R4 SEPTIN4 IFNA21 SLCO1B1 WDR5B NKX2-2 EBF2 A1CF TPO LDHAL6A DUSP18 STRADB PROSER1 ARHGEF12 MROH9 SHQ1 KIAA0586 PLAC9 OR10A7 STAMBPL1
RAB6D RALY OR5K4 SLC25A15 OR10G8 NLGN4Y MTMR1 COX16 OR51A4 H3-4 LMNTD1 STOML3 TMEM212 COL19A1 CCDC81 TSPY10 KLHL28 MRAP2 ANKRD12 AREG FTHL17 ARMC1 OCRL CNGB3 RPL31
SH3BGRL FKBP4 P2RY13 ZNF224 NOL6 PDE8B RNASE2 RNASE3 EQTN FKTN AMTN ADAM15 ARHGDIB PRKACB AIM2 TMPRSS11A ZNF532 IL12RB2 GNE GABRG2 CNIH4 LIPC APOD FUBP1 GIPC2
PIBF1 CDC73 CLDN10 PDZD11 GLIS2 CCDC169-SOHLH2 SERPINE3 ASH2L ADAMDEC1 CRYBB3 TMOD1 LZIC NMNAT1 SCAMP4 TMEM123 HOXB6 ARMC8 IBSP WASF3 ARRDC3 MTNR1B BAAT METTL25 SWI5 DDIT4L
MGST1 TAF6L CPLX2 AADACL3 MFN2 SRRM5 GOLM2 PCDHGB4 OR4C16 ERGIC3 MLLT10 SLC25A2 CNOT9 CTAGE15 ARHGEF19 KCTD3 RDM1 PDE8A SLC1A4 UQCC6 TDG MPZ MYCT1 ATP6V0D2 CENPI
OR1Q1 OR2J3 CDC40 RETNLB GABRB3 COL3A1 CHP2 H2BC5 CDKAL1 ETDC MB21D2 CFAP300 ZNF649 WBP11 OMD HSFY2 OCM2 RHCE SPMIP7 TMSB15C PROC RDH8 BRCA2 OR6C68 MMP12
KRTAP19-4 CHGB ERCC1 HNRNPLL CEMIP2 SULT1C3 OR13D1 HLA-G SNRPG IL17D LSM4 MRPL13 ZNF41 KRT36 ANXA5 OR1A2 EPC2 CUTC CDH26 MED11 LYRM9 DNAJC12 CHD7 TRIM6-TRIM34 RPL39
NPIPB13 ATP13A5 VCF1 DCLRE1A NHLRC2 SMTNL2 GUCY1B1 MAP1B CCDC172 SPTLC1 ZNF254 PDE6G GALNT15 BSCL2 MYH15 GPC3 HPR RHOT1 GPBP1L1 PIGA PDPR DEPDC1B RASGRP3 TRPC5OS URGCP-MRPS24
PM20D1 LANCL1 SP140 PID1 HMCES TOMM22 GPKOW PTTG1 PFKM NCAN OR2C1 NPIPB9 MRAS SCGB3A2 MYADM POPDC2 CCDC34 HOXC4 SLF1 DDX59 TRIM67 KLHL40 PROX1 SLC22A24 MSTN
HOXA3 PPIAL4H PPIAL4G NUDT5 CARD6 CDC123 GALNT5 CASQ2 GNG10 KDR EVX1 NIF3L1 JPT1 GPNMB CTNNA3 PDHX MGAT5 RNF7 BCO2 VPS35L ROBO2 SOD1 PCNA CDS2 OR11H12
YY2 OR11H1 OTOGL COQ8A VCX F13B PDK4 SIAE IFT54 SULT6B1 FOXD4L4 FOXD4L3 ZNF552 LRPPRC OR2AK2 SPDYE13 YIPF4 NTNG2 MYH2 BCHE SLC38A9 LCE1C MAGED1 ZNF718 ZNF407
FAM227B DTWD1 HSFY1 PTP4A1 MDFI RNF2 GPR34 PTPRC LRFN3 CD38 PECR RIOK1 CYP2C19 LHFPL1 ETFRF1 DNAI7 SECISBP2L BMP15 EXOSC1 ZDHHC16 MAP10 STAC CRTAP TMEM39B ADCK1
PPP1R12B MUL1 PGAP1 MIOS CDH18 ARSG GJD4 UTP25 PRDM1 OR51L1 EPX GPR31 SPDYA RUNX2 RAB40AL TBC1D32 UBE2L5 IDS XCL1 ATP23 NIP7 KLHL8 COX17 BMP10 HERC3
DNAJB13 OR10AG1 SPATA17 G6PC2 ASCC1 SLC17A6 WRNIP1 ACSM5 PLAA MGAM DSCAM RIPOR2 EXOSC9 NUP62CL CCDC54 TMIGD3 TFG TGDS SPX BRI3BP PLEKHG2 SLC16A9 TPH2 DTNBP1 GPR141
UTP20 IAPP HINT1 CBLN4 COL6A3 SSPN UTP14A CPM OR12D1 DNAJB7 FCRL5 WNT2B TARS2 MAPK1IP1L VTA1 FEM1C PCDHAC1 PRORP CDC42SE1 GABPB2 SLC46A1 AMHR2 OR7C2 CPNE8 DEFB114
MRPS5 JCHAIN SELE OR5AC2 DNAH9 PLGLB2 ZNF417 PLG PPIAL4C C1QTNF2 GIMD1 KHDC1L PKIG MCM10 ZNF138 PTRH2 ERCC6L2 SHKBP1 SLC17A4 DEFB4B XAGE5 TCEAL4 ATAT1 RMC1 HROB
ZCCHC3 USP8 WDR74 IFT140 SKIDA1 CRAMP1 ACSM1 CHIA OR10A6 KIR3DL3 KAT6B SNAPC1 BBS5 SCAND3 MRPS17 TEX14 RAD51C IGBP1C MMP17 ZNF639 ALG5 ROPN1B S1PR1 BTBD1 ROBO3
CROCC OR52P1 GPR85 ACLY ODAD4 MCTS2 AASDH VWDE ANKRD37 OR2A7 CRYGA CEACAM21 RTRAF ERICH6 MRNIP RASAL2 CYP4X1 FUNDC2 DGAT2 FYRD1 FBXO43 SCPPPQ1 PIK3CA INCENP HSPA12B
FUNDC1 EIF4E2 TIGD1 TMEM156 C4B C4A PCLAF HPDL LZTFL1 TRIP4 ODAD1 TTC21B NDUFB6 PLB1 PNKD KLHDC1 SLC46A3 RPS8 TRIM59 KCNF1 CALCB RNF212B ACTN4 REXO5 TMEM128
TMEM192 CLASRP USP26 REDIC1 MBD3L4 RNF41 AASDHPPT CYP1B1 CMC2 ZNF875 SPATA31F3 PPP1R13L LRRC70 MTERF1 OR2T35 SNU13 ARHGEF18 PLOD1 PALB2 DCTN5 LMO4 NEDD4L RNASE6 LPO POLD3
LIPT2 FZR1 GALNT3 TAX1BP1 CDPF1 BRK1 FANCG MBLAC1 NME1 NIPSNAP2 ARL9 BAX SLC4A9 PIK3C2G ZNG1E BMPR1A TOX4 SEC14L6 FAM167A YAP1 PAX4 PLEKHG7 RPL41 ZNF615
